abnormal dental papilla morphology
Mus musculus, Mouse Genome Informatics, Mammalian Phenotype annotations of single-gene genotypes

any structural anomaly of the condensation of ectomesenchymal cells called odontoblasts seen in histologic sections of a developing tooth; the dental papilla lies below a cellular aggregation known as the enamel organ and differentiates into the dentin and dental pulp

Identifier: MP:0030507
Parent terms: is a abnormal tooth development

Genes whose perturbation gives this phenotype (1):
- Runx2 (runt related transcription factor 2): Runx2<tm1Mjo>/Runx2<tm1Mjo> PMID:14688224
